Organism: Bos taurus
Source: Gene Ontology annotations
Aspect: biological process
Evidence codes: IEA electronic annotation

Genes annotated directly (1):
- RFK: involved in, IEA

GO term: riboflavin biosynthetic process
The chemical reactions and pathways resulting in the formation of riboflavin (vitamin B2), the precursor for the coenzymes flavin mononucleotide (FMN) and flavin adenine dinucleotide (FAD).
Identifier: GO:0009231
Synonyms: riboflavin anabolism; riboflavin biosynthesis; riboflavin formation; riboflavin synthesis; vitamin B2 biosynthesis; vitamin B2 biosynthetic process
Parent terms: is a riboflavin metabolic process; is a water-soluble vitamin biosynthetic process; is a flavin-containing compound biosynthetic process
